# mesangial abnormality

Organism: Homo sapiens
Source: Harmonizome dataset GWASdb SNP-Phenotype Associations
Set type: phenotype
Association: gene-phenotype associations by manual GWAS curation
Measurement: genetic association by data aggregation from genome-wide association and other genetic association studies

An abnormality of the mesangium, i.e., of the central part of the renal glomerulus between capillaries. (Human Phenotype Ontology, HP_0001966)

Genes (365):
HLA-DRA, IL23R, STAT4, TSBP1, LPP, ATG16L1, NOTCH4, TNXB, BLTP1, OTUD3, ATXN2, ITGAM, HLA-DPA1, ERBB3, BAG6, TAP2, MCCD1, CARINH, HLA-F-AS1, EHMT2, CLEC16A, HLA-DMB, C2, NAA25, CD58,
NKX2-3, ETS1, CTSH, HLA-DQA2, HLA-DQB2, HLA-DRB4, IL13, EVI5, TAGAP, ZGPAT, CFB, TRAF1, TNFRSF1A, TNFSF14, AHI1, TNPO3, LACC1, BTNL2, PUS10, TNIP1, HLA-DQA1, TNFAIP3, GSDMB, CEP43, MST1,
MMEL1, BACH2, GLIS3, ANKRD55, CD86, SIRPG, IL2RA, HLA-DMA, CCR6, CD69, IFIH1, PRKD2, CYP24A1, METTL1, CDSN, PSORS1C1, POU5F1, CTLA4, CBLB, STAT3, SP140, PTPN2, TNFSF15, TCF19, SLC30A7,
KIF1B, BANK1, RNF5, BRD2, NCOA5, SPRED2, PPT2, CDKAL1, ZMIZ1, STAT2, LOC100506459, ITLN1, JAZF1, INAVA, ATXN2L, AGAP2, HORMAD2, SBNO2, DHX16, ICOSLG, AGER, TIMMDC1, MALT1, CD247, CD6,
IGF2, PHRF1, DKKL1, MAPK1, ZNF767P, SKAP2, ICOS, RNASEL, HLA-DPB1, PXK, PLEK, PVT1, ARHGAP31, CD40, CLECL1, CD226, SPATA2, MPV17L2, MERTK, C6orf15, ADAD1, SLC15A2, UBASH3A, BATF, CIMAP1B,
IL7R, CTNNA3, MLANA, ZFP90, LOC100506047, SLC44A4, IL17REL, MACIR, FAM107A, HLA-F, RPS6KB1, KCNMA1, ZBTB46, MANBA, SOX5, PRRC2A, HSPA1L, WHR1, MGAT5, EPS15L1, SKIC2, HCG22, HACE1, PRKRA, SPEF2,
LOC100294145, NELFE, SAE1, AK5, SUMF1, MSH5, MPHOSPH9, MYNN, SNHG28, TMEM39A, CLSTN2, SYK, GRB10, ARHGEF10, GPC5, PVR, ZNF433, KIF21B, VAV2, TRIM31, KANK1, MUCL3, LINC01551, ASAP1, PDZRN4,
CSMD1, LEKR1, NDFIP1, DNAJB11, RAPGEF5, RPL5, RREB1, RELN, FCRL3, NRXN1, MOG, C1GALT1, ALPK2, TRIM2, EGFL6, CHST12, PLCL2, NLRP11, CARMIL1, SLC24A3, TIAM1, TOGARAM2, TLL1, PCSK5, YWHAG,
MET, AXDND1, OPCML, TG, KPNB1, IL12A, LOC100506023, NCKAP5, GPR75-ASB3, SAMD12, VTI1A, POPDC3, POU2F3, FHIT, DDX39B, IMMP2L, HSDL1, ETV6, CDH18, PCDH7, DYSF, DIPK1A, ELMO1, ERBB4, PHACTR2,
HS6ST3, TRIM10, HDAC9, SDCBP2, NXN, TBC1D4, CLDN14, RNF213, PARD3B, TNKS, SMAD3, EFNA5, APBB1IP, MCTP2, CNDP2, GRM7, DGKQ, DPPA2, PKIA, HEMK1, RBMS3, CCHCR1, MAML3, GATC, CYFIP1,
NKAIN2, ALDH1A2, EVA1A, HSD17B2, CD300A, ZNF423, NSD1, CASK, COL27A1, SLIT3, NPHS2, DENND1A, ERG, TGFBR3, LRRC4C, PSORS1C2, ANKRD26P3, GRIK1, NRG1, GALNT17, CTNND2, STX8, E2F5, MAGEB10, TNP2,
RBFOX1, TRAPPC9, ST6GALNAC3, LOC388210, CACNA2D1, CPVL, MUC22, PTCHD1-AS, CPE, KSR2, ARHGEF12, CADM2, MUC21, SYN3, ZBTB20, CRACD, CPNE4, AACS, RIN2, BABAM2, ARHGEF3, TRIM26, ASB3, APOM, DNAAF4,
A2ML1, PLXNA2, CNTN6, ROBO2, OSBP2, NCF4, IL6, EPHA6, SFSWAP, LOC158435, RPS6KA1, ARHGAP17, PPP3CA, ZFP69, IL7, RAB3B, HNRNPLL, RRP1B, ALK, ARMC9, GFI1, AGBL1, KDM4C, TSPAN16, IRAK2,
GRIK4, GIMAP1-GIMAP5, DSCAML1, NOL10, TENM4, CENPM, AGPAT1, CHODL, RSPO2, NPAS3, C1QB, SUSD3, DOCK2, SORBS2, CADPS2, FBXO32, USP8, HPGDS, DNM3, LRRK1, UNC5B, PTGER3, CTNNA2, ICAM3, PDZD2,
CDH11, TTYH2, IL12RB2, HAPLN1, COL25A1, PAK5, TAFA1, MXD1, HDGFL3, DIAPH1, CYB5B, LOC440600, KLRB1, DSCAM, STK39

Link: http://jjwanglab.org/gwasdb/gwasdb2/gwasdb2/go_trait/HP:0001966
